# nuclear fallout

Organism: Caenorhabditis elegans
Source: WormBase phenotype annotations

Nuclei have fallen out of developing germ cell compartments into the rachis.

Genes whose perturbation gives this phenotype (53):
- copb-2 (putative coatomer subunit beta'): (RNAi) WBPaper00038381
- noah-2 (PAN domain protein): (RNAi) WBPaper00038381
- evl-20 (ADP-ribosylation factor-like protein 2): (RNAi) WBPaper00038381
- acs-1 (Medium-chain acyl-CoA ligase ACSF2, mitochondrial): (RNAi) WBPaper00038381
- act-4 (Actin;Actin-4): (RNAi) WBPaper00038381
- dlc-1 (Dynein light chain 1, cytoplasmic): (RNAi) WBPaper00038381
- ect-2 (Protein ECT2): (RNAi) WBPaper00038381
- cyk-4 (Rac GTPase-activating protein 1): (RNAi) WBPaper00038381
- rhgf-3 (DH domain-containing protein): (RNAi) WBPaper00038381
- tln-1 (FERM domain-containing protein;I/LWEQ domain-containing protein;Talin central domain-containing protein): (RNAi) WBPaper00038381
- rpc-2 (DNA-directed RNA polymerase subunit beta): (RNAi) WBPaper00038381
- syf-1 (Pre-mRNA-splicing factor SYF1): (RNAi) WBPaper00038381
- mdt-17 (Mediator of RNA polymerase II transcription subunit 17): (RNAi) WBPaper00038381
- sly-1 (Sec1 family domain-containing protein 1): (RNAi) WBPaper00038381
- sec-23 (Protein transport protein SEC23): (RNAi) WBPaper00038381
- ints-4 (Integrator complex subunit 4/Protein SIEL C-terminal Ig-like domain-containing protein): (RNAi) WBPaper00038381
- ostd-1 (Dolichyl-diphosphooligosaccharide--protein glycosyltransferase subunit 2): (RNAi) WBPaper00038381
- cct-8 (CCT-theta;T-complex protein 1 subunit theta): (RNAi) WBPaper00038381
- rpsa-1 (Small ribosomal subunit protein uS2): (RNAi) WBPaper00038381
- hmgs-1 (Hydroxymethylglutaryl-CoA synthase): (RNAi) WBPaper00038381
- eif-3.E (Eukaryotic translation initiation factor 3 subunit E): (RNAi) WBPaper00038381
- osgn-1 (FAD/NAD(P)-binding domain-containing protein;Oxidative stress induced growth inhibitor homolog osgn-1;Pyr_redox_2 domain-containing protein): (RNAi) WBPaper00038381
- egl-45 (Eukaryotic translation initiation factor 3 subunit A): (RNAi) WBPaper00038381
- tkr-3 (G-protein coupled receptors family 1 profile domain-containing protein): (RNAi) WBPaper00038381
- ostb-1 (Dolichyl-diphosphooligosaccharide--protein glycosyltransferase 48 kDa subunit): (RNAi) WBPaper00038381
- pes-8 (Patterned Expression Site): (RNAi) WBPaper00038381
- cct-5 (T-complex protein 1 subunit epsilon): (RNAi) WBPaper00038381
- hst-1 (Heparan sulfate N-sulfotransferase 1): (RNAi) WBPaper00038381
- copd-1 (putative coatomer subunit delta): (RNAi) WBPaper00038381
- hcp-3 (Histone H3-like centromeric protein hcp-3): (RNAi) WBPaper00038381
- tba-1 (Tubulin alpha chain): (RNAi) WBPaper00038381
- fasn-1 (Fatty acid synthase): (RNAi) WBPaper00038381
- cct-2 (T-complex protein 1 subunit beta): (RNAi) WBPaper00038381
- spin-2 (Major facilitator superfamily (MFS) profile domain-containing protein): (RNAi) WBPaper00038381
- rab-11.1 (Ras-related protein rab-11.1): (RNAi) WBPaper00038381
- knl-2 (Kinetochore null protein 2): (RNAi) WBPaper00038381
- csn-6 (COP9 signalosome complex subunit 6): (RNAi) WBPaper00038381
- unc-45 (UNC-45/Cro1/She4 central domain-containing protein): (RNAi) WBPaper00038381
- glp-4 (Valine--tRNA ligase): (RNAi) WBPaper00038381
- eif-1 (SUI1 domain-containing protein): (RNAi) WBPaper00038381
- dut-1 (dUTP diphosphatase): (RNAi) WBPaper00038381
- let-502 (Rho-associated protein kinase let-502): (RNAi) WBPaper00038381
- nmy-2 (Myosin-11): (RNAi) WBPaper00038381
- eif-3.D (Eukaryotic translation initiation factor 3 subunit D): (RNAi) WBPaper00038381
- nkb-1 (Sodium/potassium-transporting ATPase subunit beta-1): (RNAi) WBPaper00038381
- cct-7 (T-complex protein 1 subunit eta): (RNAi) WBPaper00038381
- mdt-15 (Mediator of RNA polymerase II transcription subunit 15): (RNAi) WBPaper00038381
- itr-1 (Inositol 1,4,5-trisphosphate receptor itr-1): (RNAi) WBPaper00038381
- let-765 (Protein strawberry notch homolog): (RNAi) WBPaper00038381
- pigb-1 (Mannosyltransferase): (RNAi) WBPaper00038381
- rho-1 (Ras-like GTP-binding protein rhoA): (RNAi) WBPaper00038381
- perm-1 (Epimerase domain-containing protein): (RNAi) WBPaper00038381
- pqn-80 (HUN domain-containing protein;Hpc2-related domain-containing protein): (RNAi) WBPaper00038381

Identifier: WBPhenotype:0001953
Parent terms: is a germline nuclear positioning variant
